Gene set: Diseases associated with visual transduction
Species: Homo sapiens
Database: Harmonizome dataset Reactome Pathways 2024
Link: https://reactome.org/PathwayBrowser/#/R-HSA-2474795
Set type: pathway
Association: protein-pathway associations from curated pathways
Measurement: association by literature curation

Genes (13):
- ABCA4 (ATP binding cassette subfamily A member 4)
- LRAT (lecithin retinol acyltransferase)
- NAPEPLD (N-acyl phosphatidylethanolamine phospholipase D)
- OPN1LW (opsin 1, long wave sensitive)
- OPN1MW (opsin 1, medium wave sensitive)
- OPN1SW (opsin 1, short wave sensitive)
- RBP1 (retinol binding protein 1)
- RBP4 (retinol binding protein 4)
- RDH12 (retinol dehydrogenase 12)
- RDH5 (retinol dehydrogenase 5)
- RLBP1 (retinaldehyde binding protein 1)
- STRA6 (signaling receptor and transporter of retinol STRA6)
- TTR (transthyretin)
